Organism: Homo sapiens
Source: Enrichr library GTEx Tissues V8 2023
Set type: genes expressed above or below average in a tissue or tissue sample
Resource: https://gtexportal.org/home/

Up-regulated or higher (100):
- AADACL2 (arylacetamide deacetylase like 2)
- ABCA12 (ATP binding cassette subfamily A member 12)
- ABHD12B (abhydrolase domain containing 12B)
- ACER1 (alkaline ceramidase 1)
- ADGRF2P (adhesion G protein-coupled receptor F2, pseudogene)
- ADGRF4 (adhesion G protein-coupled receptor F4)
- ALOX12B (arachidonate 12-lipoxygenase, 12R type)
- ALOXE3 (arachidonate epidermal lipoxygenase 3)
- ANKRD35 (ankyrin repeat domain 35)
- ASPRV1 (aspartic peptidase retroviral like 1)
- ATP6V1C2 (ATPase H+ transporting V1 subunit C2)
- BPIFC (BPI fold containing family C)
- C2CD4D (C2 calcium dependent domain containing 4D)
- C3orf52 (chromosome 3 open reading frame 52)
- C6orf15 (chromosome 6 open reading frame 15)
- CALML5 (calmodulin like 5)
- CASP14 (caspase 14)
- CDHR1 (cadherin related family member 1)
- CDSN (corneodesmosin)
- CLDN1 (claudin 1)
- CLEC2A (C-type lectin domain family 2 member A)
- COL17A1 (collagen type XVII alpha 1 chain)
- CTNNBIP1 (catenin beta interacting protein 1)
- CYP4F22 (cytochrome P450 family 4 subfamily F member 22)
- DEGS1 (delta 4-desaturase, sphingolipid 1)
- DLX3 (distal-less homeobox 3)
- DLX5 (distal-less homeobox 5)
- DMKN (dermokine)
- DSC1 (desmocollin 1)
- DSG1 (desmoglein 1)
- DSP (desmoplakin)
- EFNA3 (ephrin A3)
- ELOVL4 (ELOVL fatty acid elongase 4)
- FAM110A (family with sequence similarity 110 member A)
- FGF22 (fibroblast growth factor 22)
- FLG (filaggrin)
- FLG2 (filaggrin 2)
- GJB3 (gap junction protein beta 3)
- GJB4 (gap junction protein beta 4)
- GSDMA (gasdermin A)
- HOPX (HOP homeobox)
- HS3ST6 (heparan sulfate-glucosamine 3-sulfotransferase 6)
- IFFO2 (intermediate filament family orphan 2)
- IL36RN (interleukin 36 receptor antagonist)
- IL37 (interleukin 37)
- KLC3 (kinesin light chain 3)
- KLK5 (kallikrein related peptidase 5)
- KLK7 (kallikrein related peptidase 7)
- KLRF2 (killer cell lectin like receptor F2)
- KPLCE (KPRP N-terminal and LCE C-terminal like protein)
- KPRP (keratinocyte proline rich protein)
- KRT10 (keratin 10)
- KRT2 (keratin 2)
- KRT23 (keratin 23)
- KRT80 (keratin 80)
- KRTDAP (keratinocyte differentiation associated protein)
- LAMB4 (laminin subunit beta 4)
- LCE1A (late cornified envelope 1A)
- LCE1B (late cornified envelope 1B)
- LCE1C (late cornified envelope 1C)
- LCE1E (late cornified envelope 1E)
- LCE1F (late cornified envelope 1F)
- LCE2A (late cornified envelope 2A)
- LCE2B (late cornified envelope 2B)
- LCE2C (late cornified envelope 2C)
- LCE2D (late cornified envelope 2D)
- LCE4A (late cornified envelope 4A)
- LCE5A (late cornified envelope 5A)
- LCE6A (late cornified envelope 6A)
- LGALSL (galectin like)
- LIPM (lipase family member M)
- LY6G6C (lymphocyte antigen 6 family member G6C)
- NIPAL4 (NIPA like domain containing 4)
- NLRP10 (NLR family pyrin domain containing 10)
- OR10A6 (olfactory receptor family 10 subfamily A member 6 (gene/pseudogene))
- PERP (p53 apoptosis effector related to PMP22)
- PKP1 (plakophilin 1)
- PLA2G4E (phospholipase A2 group IVE)
- POF1B (POF1B actin binding protein)
- PSAPL1 (prosaposin like 1)
- RORA (RAR related orphan receptor A)
- SACK1G (scaffolding CK1 anchoring protein G)
- SAPCD1 (suppressor APC domain containing 1)
- SBSN (suprabasin)
- SDR9C7 (short chain dehydrogenase/reductase family 9C member 7)
- SERPINA12 (serpin family A member 12)
- SERPINB7 (serpin family B member 7)
- SERPINB8 (serpin family B member 8)
- SP5 (Sp5 transcription factor)
- SYT8 (synaptotagmin 8)
- TGM5 (transglutaminase 5)
- THEM5 (thioesterase superfamily member 5)
- TINCR (TINCR ubiquitin domain containing)
- TMEM45A (transmembrane protein 45A)
- TMPRSS13 (transmembrane serine protease 13)
- TUFT1 (tuftelin 1)
- UNC93A (unc-93 homolog A)
- WFDC5 (WAP four-disulfide core domain 5)
- XG (Xg glycoprotein (Xg blood group))
- XKRX (XK related X-linked)

Gene list: Skin - Sun Exposed (Lower Leg) Female 60-69
